Smc5-Smc6 complex (GO:0030915)
Homo sapiens, miEAA, GO Annotations indirect mature

microRNAs (47):
- hsa-let-7b-5p
- hsa-miR-1247-3p
- hsa-miR-125b-5p
- hsa-miR-1303
- hsa-miR-192-5p
- hsa-miR-1976
- hsa-miR-215-5p
- hsa-miR-216b-3p
- hsa-miR-222-3p
- hsa-miR-25-3p
- hsa-miR-25-5p
- hsa-miR-28-3p
- hsa-miR-30c-5p
- hsa-miR-3159
- hsa-miR-3188
- hsa-miR-324-5p
- hsa-miR-377-3p
- hsa-miR-377-5p
- hsa-miR-4258
- hsa-miR-4263
- hsa-miR-4434
- hsa-miR-4516
- hsa-miR-4531
- hsa-miR-455-3p
- hsa-miR-4653-3p
- hsa-miR-4722-3p
- hsa-miR-4740-3p
- hsa-miR-516b-5p
- hsa-miR-552-3p
- hsa-miR-570-3p
- hsa-miR-5703
- hsa-miR-576-5p
- hsa-miR-6086
- hsa-miR-6504-3p
- hsa-miR-6516-5p
- hsa-miR-658
- hsa-miR-6727-3p
- hsa-miR-6731-5p
- hsa-miR-6747-3p
- hsa-miR-6866-5p
- hsa-miR-708-3p
- hsa-miR-7108-3p
- hsa-miR-7151-3p
- hsa-miR-764
- hsa-miR-7844-5p
- hsa-miR-8085
- hsa-miR-877-5p
